Organism: Homo sapiens
Source: ChEA3 tissue library, circulatory
Content: genes co-expressed with the factor in samples of this tissue

Co-expressed genes (300):
C4BPA, LRRK2, CLDN18, CFTR, RTKN2, CXCL17, DUOX1, PIGR, CAPN8, PGC, SLCO4C1, CACNA2D2, ITGB6, WIPF2, NEBL, SLC34A2, CYP4Z2P, CYP4B1, AGR2, ABCC8, ALOX15B, CEACAM6, SFTPB, SCEL, DUOXA1,
ADGRV1, SFTA3, AQP4, SFTPA1, SFTPA2, SFTPC, SDR16C5, NKX2-1, WIF1, AGR3, RP13-213K19.1, ROS1, ATP13A4, C1orf116, PLCH1, CYP2B7P, SFTPD, PAICSP7, NAPSA, CYP4A11, AGTR2, GPRIN2, CPB2, RBMY1KP, DMBT1,
SFTA2, CYP4Z1, RP11-697E23.1, MSLN, FOLR1, RP1, TMEM125, ACADL, FCN3, PLA2G4F, LGI3, AC000111.4, CAPN13, PRR15L, KRT4, CRYGFP, NKD1, ZNF385B, AC007325.2, SLPI, FMO5, FGG, CTSH, MS4A15, SCN1A,
RASGRF1, NDNF, RP11-768G7.1, BCAS2P3, NPNT, CCNB1IP1P3, CDH1, CIMIP1, MYL1, CHCHD2P5, AGER, IGHJ1, IGHV3-76, TMPRSS2, ESRP2, DNAJC19P4, TFCP2L1, RP11-639F1.3, AC062022.1, LRP2, LRP2BP, PKHD1L1, DUOX2, C3orf36, OR4G3P,
RAB11FIP1, ESYT3, AC084290.2, CTSE, MLPH, MYO7B, NOSTRIN, FHDC1, P2RY1, RP11-287F9.1, ARHGEF38, CPM, GGTLC1, SLC6A14, CHIA, TBX4, LAMP3, HPGD, CFAP221, CACNG4, RAMP3, MUC15, DGKG, RPS6P2, CA4,
OR10C1, RP11-810H18.1, RP11-87N24.1, RPS24P14, VN1R71P, ACOXL, MALRD1, RP11-472F19.1, MTND6P8, TMEM100, SLC5A8, SERPINA1, RP11-301G23.1, RP1-321E8.4, ANKRD20A3P, ENOSF1, EMP2, SMG1P3, EPCAM, ATP8A1, SYNE1, RP11-496D1.2, OR5P4P, ATF7IP2, SYT15,
CES1, SCNN1B, MEGF11, SCNN1A, PHKBP2, ESRP1, FXYD3, PEBP4, OR5P1P, ZIC5, LHFPL3, PLEKHH2, MYH8, CTD-2593A12.2, ADGRE4P, LTK, RP1-321E8.5, HOPX, OTULINL, AMELX, RP11-1325J9.1, SMAD2, CPAMD8, ENSAP1, ECEL1P2,
ZNF33BP1, CHD9, A2M, MAGI3, CLDN4, CHRM3, PTPRG, OR4G1P, CCT8P1, EXPH5, CSF3R, PCSK5, SLC6A20, FREM2, SPATA6L, PON3, NOX5, MTND4P10, IL18R1, RAB25, ADRA1A, F2RL3, MON2, GSAP, IGF2,
DNM3, INSYN2A, CYP4A44P, ACSM6, UPK3B, CFLAR, FMN1, GOLGA2P5, PRRG4, OVCH2, PAG1, PAQR5, CGN, ENPP5, ANKRD20A5P, TIGD1, AC011242.5, LRRC31, NDUFA8P1, KCNK5, MUC1, RP11-611O2.6, TPSG1, CAPN3, MKLN1,
ZNF670-ZNF695, SLC11A1, MTND3P1, MYO9A, RP11-1023L17.1, HPN, SLCO2B1, GCSAML, AGO3, MST1L, SERPINA10, PFN1P2, SLC6A4, SLC25A16, VPS13C, KMT2C, EYS, RASEF, SREK1, MUCL3, CCDC180, MAL2, SLC22A31, BMS1P1, ADGRE2,
MAGI2, RP11-646I6.3, KCNQ3, SMG1P1, GALR1, RP11-689E3.2, IYD, ZEB2, CDKL5, PPP5D1P, FAM184A, CD38, KANSL1L, PGBD2, ADH4, TTC34, SYTL1, MYH4, RP11-288K12.1, CTD-2554C21.2, C2orf92, ZNF518A, COBLL1, CCDC125, ANKRD29,
DDHD1, RRN3P2, VPS13B, ERVW-1, SECISBP2L, CDKL2, RP11-124L9.1, CCDC102B, RP11-460G11.2, SPON1, SCAI, ARGFXP2, SPARCL1, RP11-241F15.3, PUS7L, AKAP9, AL023806.1, POLR1HASP, C12orf76, ZNF207, CDS1, SMIM8, FAM13C, IL16, MRTFB

Transcription factor: GRHL2 (grainyhead like transcription factor 2)
